Set: GOBP_REGULATION_OF_TYPE_B_PANCREATIC_CELL_APOPTOTIC_PROCESS
Species: Mus musculus
Database: MSigDB 2026.2.Mm, GO biological process
Description: regulation of type B pancreatic cell apoptotic process
Exact source: GO:2000674

Members (15):
Eif2s1, Cartpt, Ngf, Neurod1, Spop, Tcf7l2, Ager, Hdac1, Srsf6, Hdac3, Isl1, Capn10, Pdx1, Wfs1, Cast
